Organism: Homo sapiens
Source: miEAA, GO Annotations mature

microRNAs (1):
hsa-miR-199a-5p

microRNA set: negative regulation of endoplasmic reticulum unfolded protein response (GO:1900102)
